# Gm20671

Organism: Mus musculus
Source: miEAA, NPInter mature

microRNAs (11):
- mmu-miR-15a-3p
- mmu-miR-15b-3p
- mmu-miR-16-1-3p
- mmu-miR-1907
- mmu-miR-195a-5p
- mmu-miR-195b
- mmu-miR-322-3p
- mmu-miR-497a-5p
- mmu-miR-6342
- mmu-miR-6353
- mmu-miR-6419
